# Catatonia

Organism: Homo sapiens
Source: Harmonizome dataset CTD Gene-Disease Associations
Set type: disease
Association: gene-disease associations by manual literature curation
Measurement: association by literature curation

Genes (215):
CHRM4, PRL, DRD2, SLC22A2, BDNF, TH, FOS, MAPK1, CAT, TNF, DRD1, POMC, BAX, MAPK3, CYP3A4, CASP3, PENK, GSK3B, BCL2, HTR2C, SLC6A3, ABCB1, TAC1, IL6, RELA,
NR3C1, MAOB, GAD1, CRH, SLC18A2, CYP2D6, JUN, NFKB1, HTR2A, KCNH2, CREB1, DRD3, NPY, OPRM1, DRD4, PDYN, GABRA1, IFNG, MAPK8, EGR1, CYP1A2, IL1B, CCND1, HRH1, SOD1,
FOSB, NOS2, CYP2C9, AKT1, GNAI2, ABCG2, HTR1A, GFAP, CCL2, CASP8, SLC6A4, AGT, MAOA, CYP2C19, CDK5, CASP9, VEGFA, CTNNB1, GAD2, PPP1R1B, CAMK2A, NOS1, COMT, IL10, GSTP1,
DBH, HOMER1, RELN, NGF, NUPR1, GABRG2, SLC6A2, SOD2, HMGCS1, CXCL8, IL2, PTGS2, GABRB2, GRIA1, ARC, BCL2L1, LHB, RGS2, GRIN1, GRIK2, GH1, TP53, HMOX1, GRIA2, FSHB,
TPH2, JUNB, NTRK2, ADORA2A, INS, CNR1, FAS, IL1A, ATP6V1B2, HTR6, GRIN2A, GRIN2B, ADORA1, SYT5, REN, PLCB1, PLA2G4A, ACHE, MTOR, EFNB3, GDNF, MAPK14, CYP3A5, GRM1, CYP1A1,
GPX1, SLC2A4, TLR4, GABBR1, DEPP1, FNDC4, GRIK5, SLC17A7, OPRK1, MYC, GABRB1, GRM5, SNCA, GRIN2C, VIP, DDIT3, GRK6, CASP7, GABRB3, GDPD3, CYP2E1, CDKN1B, KCNJ6, NFE2L2, HSP90AA1,
GABRD, PLP1, PARP1, AVP, HSPA5, OPRD1, NR0B2, PPP3CA, EFNA2, RGS4, GAST, ELK1, LDLR, APP, NTS, CCK, STAT3, PDIA6, SLC2A1, CCL5, CALM2, PCSK1N, GAPDH, CALM1, INHA,
INHBE, EDN1, S100B, IGF1, NPPA, SLC18A1, SYT4, NR1I2, DCXR, BAK1, FADD, ADCY8, CAMK4, SLC22A5, CCKBR, MAPT, KCNA1, SERPINA3, UGT1A6, WIPI1, GABRA5, ITPR1, HTR7, HTR3A, AANAT,
SLC22A1, ASAH1, GNAI1, PTGS1, RGS8, OXT, CYP2B6, RASGRF1, GRIA3, GNAS, NR4A2, CTSL, SLC17A6, TGFB1, RGS9

Link: http://ctdbase.org/detail.go?type=disease&acc=MESH:D002389
